# neurodevelopmental disorder with or without variable movement or behavioral abnormalities

Organism: Homo sapiens
Source: GenCC gene-disease validity submissions

Genes (1):
- KCNN2 (potassium calcium-activated channel subfamily N member 2): strong (autosomal dominant, Labcorp Genetics (formerly Invitae)) PMID:11442353 PMID:28240725; moderate (autosomal dominant, G2P) PMID:33242881; strong (autosomal dominant, PanelApp Australia) PMID:33242881

Identifier: MONDO:0859225
